Organism: Homo sapiens
Source: Harmonizome dataset NURSA Protein-Protein Interactions
Set type: interacting protein
Association: protein-protein associations by co-occurrence of proteins in complexes recovered using IP-MS
Measurement: protein complex by immuno-precipitation followed by mass spectrometry

Genes (4):
- PRPH (peripherin)
- SNRPB (small nuclear ribonucleoprotein polypeptides B and B1)
- CORO1C (coronin 1C)
- XPO4 (exportin 4)

Gene set: ZYX
zyxin. Focal adhesions are actin-rich structures that enable cells to adhere to the extracellular matrix and at which protein complexes involved in signal transduction assemble. Zyxin is a zinc-binding phosphoprotein that concentrates at focal adhesions and along the actin cytoskeleton. Zyxin has an N-terminal proline-rich domain and three LIM domains in its C-terminal half. The proline-rich domain may interact with SH3 domains of proteins involved in signal transduction pathways while the LIM domains are likely involved in protein-protein binding. Zyxin may function as a messenger in the signal transduction pathway that mediates adhesion-stimulated changes in gene expression and may modulate the cytoskeletal organization of actin bundles. Alternative splicing results in multiple transcript variants that encode the same isoform. [provided by RefSeq, Jul 2008] (NCBI Entrez Gene Database, 7791)
Link: http://www.ncbi.nlm.nih.gov/gene/7791
